GO term: sulfide oxidation
Species: Macaca mulatta
Database: Gene Ontology annotations
Description: The chemical reactions and pathways resulting in the conversion of sufide to sulfite or sulfate.
Identifier: GO:0019418
Synonyms: hydrogen sulfide catabolic process; sulphide oxidation
Parent terms: is a sulfur compound metabolic process
Aspect: biological process
Evidence codes: IBA biological aspect of ancestor; IEA electronic annotation

Genes annotated directly (2):
- ETHE1 (ETHE1 persulfide dioxygenase): involved in, IEA
- SQOR (sulfide quinone oxidoreductase): involved in, IBA; IEA
